Organism: Mus musculus
Source: miEAA, miRWalk GO mature

microRNAs (8):
- mmu-miR-24-3p
- mmu-miR-19b-3p
- mmu-miR-9-5p
- mmu-miR-124-3p
- mmu-miR-17-5p
- mmu-miR-301b-3p
- mmu-let-7b-5p
- mmu-miR-324-3p

microRNA set: GO0030306 adp ribosylation factor binding
